# NSC113090 CTD 00000067

Organism: Homo sapiens
Source: Enrichr library DSigDB
Set type: genes related to a drug: targets, kinase assay hits, perturbation signatures and literature links
Resource: http://tanlab.ucdenver.edu/DSigDB/DSigDBv1.0/

Genes (25):
GSK3B, SAE1, UBA2, CASP3, DNMT1, UBE2I, MAPK1, TNFSF11, TOP1, CASP7, MDM2, PTHLH, MAPK3, AKT1, GLI1, TOP2A, TDP1, BIRC5, CFTR, DRD2, MDM4, EGFR, PLCG1, BAX, STK33
